Myotis evotis: curated Gene Ontology annotations
Source: UniProt-GOA
Evidence codes: ISS sequence or structural similarity

mitochondrial inner membrane (cellular component, GO:0005743)
- MT-CYB (Cytochrome b): located in, ISS
